Organism: Homo sapiens
Source: Probes & Drugs

Targets (6):
- TACR2 (tachykinin receptor 2): biochemical pActivity 7.96
- TACR3 (tachykinin receptor 3): agonist; biochemical pActivity 6.85
- BHLHE22 (basic helix-loop-helix family member e22): biochemical pActivity 9.3
- MT-ATP6 (mitochondrially encoded ATP synthase 6): biochemical pActivity 8.56
- TACR1 (tachykinin receptor 1): agonist; biochemical pActivity 6.85
- TAC1 (tachykinin precursor 1): biochemical pActivity 8.15

Compound: kassinin
